Gene list: Iodine Metabolism Related Thyroid Dyshormonogenesis
Species: Homo sapiens
Database: Enrichr library Elsevier Pathway Collection
Set type: genes taking part in a curated pathway
Resource: http://www.transgene.ru/disease-pathways/

Genes (9):
- DUOX2 (dual oxidase 2)
- DUOXA2 (dual oxidase maturation factor 2)
- IYD (iodotyrosine deiodinase)
- SLC16A2 (solute carrier family 16 member 2)
- SLC26A4 (solute carrier family 26 member 4)
- SLC5A5 (solute carrier family 5 member 5)
- TG (thyroglobulin)
- TPO (thyroid peroxidase)
- TSHR (thyroid stimulating hormone receptor)
